Organism: Drosophila melanogaster
Source: Gene Ontology annotations
Aspect: molecular function
Evidence codes: IEA electronic annotation

Genes annotated directly: enables, IEA (4):
CG42750, CG44837, CG6154, Cndp2

GO term: metallodipeptidase activity
Catalysis of the hydrolysis of a dipeptide by a mechanism in which water acts as a nucleophile, one or two metal ions hold the water molecule in place, and charged amino acid side chains are ligands for the metal ions.
Identifier: GO:0070573
Synonyms: metallo-exo-dipeptidase activity; metalloexodipeptidase activity
Parent terms: is a metalloexopeptidase activity; is a dipeptidase activity
